crohn's disease
Homo sapiens, Harmonizome dataset DISEASES Text-mining Gene-Disease Association Evidence Scores

An intestinal disease that involves inflammation located_in intestine. (Human Disease Ontology, DOID_8778)

Set type: disease
Association: gene-disease associations from automated text-mining of biomedical literature
Measurement: association by text-mining

Genes (649):
NOD2, ATG16L1, IRGM, TNF, CRP, SLC22A4, DLG5, TNFRSF1B, NOD1, SLC22A5, TPMT, TNFSF15, NKX2-3, CD4, CD79A, IL1B, IL10, IL23R, ALB, TLR4, PTPN2, LTF, SEL1L, DEFA5, MADCAM1,
ITGA4, LYZ, RIPK2, IL6, MPO, ITM2B, STAT3, ICAM1, DEFA6, TLR2, CIBAR2, TNFRSF1A, TLR5, CXCL8, TGFB1, PSMG1, CD68, IL1RN, GP2, CCL25, NLRP3, HPS1, NCF4, CARD8, FOXP3,
S100A12, ICOSLG, CCR6, IL18, OCLN, CEACAM6, PTPN22, RNF186, IL17A, LCT, PRTN3, ALPG, LACC1, ALPP, ALPL, CCL20, IL2RA, IL2, MBL2, XPNPEP1, NELFCD, MUC19, HPS4, CCNY, IGF1,
HPS3, IL10RA, TBX21, CSF2, INAVA, CARD9, BGLAP, STAT4, ZNF365, BPI, SLC11A1, IL23A, CA2, CXCR3, MYO9B, HLA-C, VIP, MRAP, CD40, CCR9, NR1I2, TF, PTPN12, TAC1, HPS5,
TFF2, ORMDL3, TTR, FUT2, ITGAE, IL22, PTPRD, IL18RAP, MUC2, CARD17P, S100A9, CTSG, CD80, CUZD1, FKBP4, NFKB1, CD86, DEFB4A, PTPN11, TAGAP, ABCB1, TLR9, MEFV, LRRK2, NFKBIA,
ATN1, ICAM3, CXCL10, CD209, IL32, MYLK3, IL21, HP, TNFAIP3, HPR, MYLK, A1BG, SPG7, TIMP1, F5, CTLA4, CSN1S1, FRMPD2, HEATR3, SMAD7, JAK2, STAT6, AQP8, AP3B1, ITPA,
ITGAL, IL6R, BTNL2, CD40LG, SELL, IL12B, TMEM183A, ARL4A, CX3CR1, LCA10, NPS, ATG2A, IFNG, IL18R1, ECM1, MMP3, ITGAM, ERAP2, CD83, MST1, CD19, LTA, KLRB1, IL13, OTUD3,
IL4, OR5V1, ABHD3, VPS26B, SERPINA1, DMBT1, ATG4A, TRBJ2-5, IL11, ACD, VCAM1, XBP1, CCR5, TJP1, STAT1, ACADS, TNFRSF6B, PLA2G1B, EBI3, ITLN1, ATG5, TPM1, ELANE, NLRP1, PTGS2,
VDR, TLR6, HNF4G, PTGER4, CXCL1, CCL2, YDJC, SLC15A1, DEFB1, MYD88, FUT4, CD276, CDKAL1, ADSL, LEP, CX3CL1, REG3A, CDH1, SAA1, FTH1, FTL, IL18BP, SAA2, CXCL9, FASLG,
ALPI, TREM1, TFRC, F13A1, AQP10, NR3C1, LBP, TGFB2, CCR2, PRDM1, GCG, HLA-B, PGM2L1, PLA2G2A, SLC7A13, SLC10A2, CALCOCO2, MIF, CCN2, SOCS3, MICA, F2, REG1B, CXCL11, TACR1,
CLDN1, TLR1, TFF3, WBP4, LCN2, IDO1, IL1A, SERPINC1, DEFA3, CLDN4, ADAD1, DEFB104B, PPARG, ZSCAN9, DNAJB5, FNBP1L, ATP12A, ATP4A, CPAMD8, CD1C, IL12RB2, MUC3A, DEF8, PSKH1, TRAIP,
HLA-A, BACH2, KPNA1, MLN, RAVER2, MMP9, IRF1, CD163, ZNF300, P2RY13, PTH, B3GAT1, ICAM2, INPP5D, SEC16A, TYK2, IL27RA, PNN, PYY, ADAM17, CCR7, FCN2, NDUFA13, IRGC, CMA1,
ZMIZ1, SELE, GPX1, IGFBP3, TCERG1L, MORC4, MORN2, MTHFR, POMC, SMAD3, C10orf67, INSC, NAT9, UBE4A, HERC2, RETN, MAPK14, EXOSC1, TRAF4, BLTP1, ARHGEF2, MMD2, RIPK3, ERAP1, P4HA2,
ULK1, CD44, UBE2L3, GPX5, SST, CXCL5, GPX4, NT5C, GNA12, IL17F, MAST3, JUN, REEP6, CASP3, HPS6, UCN, IRAK3, PUS10, IL16, NCAM1, CXCL16, HSPD1, MMP1, CD34, CLDN7,
NELL1, TNFRSF11B, GSDMB, NSL1, IL10RB, REL, LYRM4, KLRK1, IL15, SOD2, IGFBP5, ATG4D, TP53, SPP1, CCDC88B, IL26, SBNO2, COL1A2, ATG12, SLU7, FGF2, TFF1, CXCL2, CCL5, PGLYRP1,
HELB, RNASE3, ACP1, BTN3A3, CXCL12, GHRL, USP3, AMD1, FCGR3A, GPC2, CYLD, SLC16A5, BSG, BLOC1S3, MMP2, GNPTAB, PLA2G2E, S100A8, CHPF2, IRF5, FCRL3, REG1A, SLC22A1, FN1, PROS1,
MAPK10, TSLP, MUC6, B2M, TBC1D23, HBA2, SELP, VPS28, ECD, PTPRS, PPP3R2, RORC, NEU2, APAF1, CCDC122, RAG1, PDCL3, PODXL, MMP12, NUDT15, GAST, NLRP6, RRAGD, LRATD1, ARL6IP5,
FGF7, ANXA5, PRF1, FKBP15, LY96, MUC5B, EZH1, CCL3, HMGB1, LAMB1, GBGT1, PLG, USP40, SDC1, P2RX7, PHB2, THBD, IL12RB1, DAGLB, NLRC4, LRG1, CCL11, ATG7, MLNR, MST1R,
HSPA4, ABCF2, PCLAF, IRF4, KCNN4, KLK1, SPMIP8, MUC4, F3, CD69, JAKMIP1, HBA1, ACE, PLA2G10, RETNLB, TIMP3, HRAS, CDHR2, F8, CLDN12, CD160, THNSL2, AVIL, PINX1, NOS2,
GUSB, MCAM, DUSP11, TRIM31, FDCSP, INS, CAT, PARM1, GGT1, IFITM1, CXCL6, ACSM3, CXCL3, PRG1, CFLAR, MED28, HSF2, TRAC, PPBP, IL4R, CCR3, KCTD7, CLDN2, CCL26, GZMB,
ITGB7, TRNAU1AP, IFNB1, ACOD1, RAG2, PSMD3, ATG16L2, MIR192, SEBOX, IL1R2, PER1, IL33, CXCR2, CELA1, IER3, NR1H4, CTSW, GPR161, CELA3B, PANX1, CLEC2D, ITCH, NAT2, TNC, CAMP,
F2RL1, CBLIF, CCL8, NDUFA5, FZD5, NLRP11, KNG1, DNTT, SLC25A16, ATG9A, SEMA5A, TNFSF4, ABCB8, TRAF5, IGHD3-10, FAAH, PGLYRP4, LGALS3, SLC16A6, COX5A, NIT2, STAT5B, CCL4, NME6, PTPN4,
CLDN8, FLOT2, RDH10, PF4, PGM1, PTBP1, LAMB2, GPBAR1, IL7R, B4GALT1, CDX2, CXCR1, BAZ1A, MMP7, SCUBE3, MIRLET7E, FOLR2, SLCO3A1, PHB1, EMSY, PADI4, MGAM, CD33, KPNA4, BAX,
APOLD1, CD27, MICB, RIGI, IL27, DECR1, CHI3L1, VWF, TOLLIP, ATP1A1-AS1, PPIE, SOS2, COL7A1, PSMB10, SPIB, VEGFA, RPL7P32, DCLK3, PHF11, PTBP2, IL5, FGD1, TLR3, PSME2, P2RX5,
ENTPD1, TMLHE, RNF138, AZU1, HMOX1, CASP8, SETD2, ALDH9A1, C4B, KIF21B, IL17C, AKT1, FUT8, UBD, MRC1, HNF4A, ARPC1A, NHERF1, ENO1, HLA-G, TNFRSF18, RPS23, MREG, IL17RC, SPART,
EPHX1, CSF3, DERL3, DENND1B, TCF7L2, PGF, RAB13, GC, SERPINA4, PDIA4, MMP19, LILRA2, CD5, CD300LF, SELENOS, CCL3L1, SEPHS1, MAP3K4, MMP13, HNRNPAB, HLA-DRB4, KRAS, NLRP4, AGER
